PMC3159580__F3
Homo sapiens, Harmonizome dataset PFOCR Pathway Figure Associations 2024

Not(ch) just development: Notch signalling in the adult brain (Pathway Figure Optical Character Recognition, )

Study: PMC3159580
Link: https://pfocr.wikipathways.org/figures/PMC3159580__F3.html
Set type: pathway
Association: protein-pathway associations extracted from figures in published literature
Measurement: association by literature curation

Genes (14):
CTNNB1, BDNF, DNER, F3, HIF1A, CDK2, CCND1, SHH, NUMB, MTOR, STAT3, RBPJ, EGFL7, SOX2
